Organism: Macaca mulatta
Source: Gene Ontology annotations
Aspect: molecular function
Evidence codes: IBA biological aspect of ancestor; IEA electronic annotation

Genes annotated directly (1):
- NARF (nuclear prelamin A recognition factor): enables, IBA; IEA

Genes annotated directly: enables, IEA (10):
- IFI27 (interferon alpha inducible protein 27)
- PLCB1 (phospholipase C beta 1)
- BNIP3L (BCL2 interacting protein 3 like)
- TMEM201 (transmembrane protein 201)
- AKAP8L (A-kinase anchoring protein 8 like)
- SYNE1 (spectrin repeat containing nuclear envelope protein 1)
- SHMT1 (serine hydroxymethyltransferase 1)
- PKP1 (plakophilin 1)
- SUN2 (Sad1 and UNC84 domain containing 2)
- SUN1 (Sad1 and UNC84 domain containing 1)

GO term: lamin binding
Binding to lamin; any of a group of intermediate-filament proteins that form the fibrous matrix on the inner surface of the nuclear envelope.
Identifier: GO:0005521
Parent terms: is a protein binding
